Phenotype: Reduced alkyl-dihydroxyacetonephosphate synthase activity in cultured fibroblasts
Species: Homo sapiens
Database: Human Phenotype Ontology gene annotations
Description: Activity of alkyl-dihydroxyacetonephosphate (DHAP) synthase below the lower limit of normal in cultured fibroblasts.
Identifier: HP:6000427
Synonyms: Reduced alkyl-DHAP synthase activity in cultured fibroblasts
Parent terms: is a Abnormal enzyme activity in cultured fibroblasts

Genes with this phenotype in their diseases (1):
- AGPS (alkylglycerone phosphate synthase): rhizomelic chondrodysplasia punctata type 3 (OMIM:600121, 1/1)
